# sulfate adenylyltransferase (ATP) activity

Organism: Dictyostelium discoideum
Source: Gene Ontology annotations
Aspect: molecular function
Evidence codes: IBA biological aspect of ancestor; IEA electronic annotation; ISS sequence or structural similarity

Catalysis of the reaction: sulfate + ATP + H+ = adenosine 5'-phosphosulfate + diphosphate.

Genes annotated directly (1):
- DDB_G0291029 (adenylylsulfate kinase): enables, IEA; ISS; IBA

Identifier: GO:0004781
Synonyms: ATP:sulfate adenylyltransferase activity; sulphate adenylyltransferase (ATP) activity
Parent terms: is a sulfate adenylyltransferase activity
